SRP-dependent cotranslational protein targeting to membrane, translocation
Homo sapiens, Harmonizome dataset GO Biological Process Annotations 2025

The process during cotranslational membrane targeting wherein proteins move across a membrane. SRP and its receptor initiate the transfer of the nascent chain across the endoplasmic reticulum (ER) membrane; they then dissociate from the chain, which is transferred to a set of transmembrane proteins, collectively called the translocon. Once the nascent chain translocon complex is assembled, the elongating chain passes directly from the large ribosomal subunit into the centers of the translocon, a protein-lined channel within the membrane. The growing chain is never exposed to the cytosol and does not fold until it reaches the ER lumen. (Gene Ontology, GO_0006616)

Link: http://amigo.geneontology.org/amigo/term/GO:0006616
Set type: biological process
Association: gene-biological process associations from curated gene annotations
Measurement: association by literature curation

Genes (5):
SEC61A1, SEC61A2, SEC61B, SRP54, ZFAND2B
